# very-low-density lipoprotein particle

Organism: Macaca mulatta
Source: Gene Ontology annotations
Aspect: cellular component
Evidence codes: IBA biological aspect of ancestor; IEA electronic annotation; ISS sequence or structural similarity

A triglyceride-rich lipoprotein particle that is typically composed of APOB100, APOE and APOCs and has a density of about 1.006 g/ml and a diameter of between 20-80 nm. It is found in blood and transports endogenous products (newly synthesized cholesterol and triglycerides) from the liver.

Genes annotated directly (7):
- A0A5F8AAQ7: part of, IBA
- APOA2 (apolipoprotein A2): part of, IEA
- APOC1A: part of, IBA
- APOC2 (apolipoprotein C2): part of, IEA; IBA
- APOE (apolipoprotein E): part of, IBA; IEA; ISS
- APOH (apolipoprotein H): part of, IEA
- PCYOX1 (prenylcysteine oxidase 1): part of, IEA

Genes annotated directly: part of, IBA; IEA (7):
- APOB (apolipoprotein B)
- APOM (apolipoprotein M)
- APOA1 (apolipoprotein A1)
- APOC4 (apolipoprotein C4)
- APOA4 (apolipoprotein A4)
- APOA5 (apolipoprotein A5)
- APOC1 (apolipoprotein C1)

Identifier: GO:0034361
Synonyms: very-low-density lipoprotein complex; VLDL complex; VLDL particle
Parent terms: is a triglyceride-rich plasma lipoprotein particle
